# DL-TBOA

Organism: Homo sapiens
Source: DGIdb

Targets (8):
- CYP2C19 (cytochrome P450 family 2 subfamily C member 19): DTC
- CYP2C9 (cytochrome P450 family 2 subfamily C member 9): DTC
- CYP2D6 (cytochrome P450 family 2 subfamily D member 6 (gene/pseudogene)): DTC
- SLC1A1 (solute carrier family 1 member 1): inhibitor; GuideToPharmacology
- SLC1A2 (solute carrier family 1 member 2): inhibitor; GuideToPharmacology
- SLC1A3 (solute carrier family 1 member 3): inhibitor; GuideToPharmacology
- SLC1A6 (solute carrier family 1 member 6): inhibitor; GuideToPharmacology
- SLC1A7 (solute carrier family 1 member 7): inhibitor; GuideToPharmacology
